# chromosomal region

Organism: Arabidopsis thaliana
Source: Gene Ontology annotations
Aspect: cellular component
Evidence codes: IDA direct assay

Any subdivision of a chromosome along its length.

Genes annotated directly (1):
- AHL1 (AT-hook motif nuclear-localized protein 1): located in, IDA PMID:15604740

Further genes annotated to more specific terms (84):
- ASHH1 (SET domain group 26)
- ASHH3 (histone-lysine N-methyltransferase ASHH3)
- ASHH4 (histone-lysine N-methyltransferase ASHH4)
- AT1G01715 (uncharacterized protein)
- AT1G09320 (agenet domain-containing protein)
- AT1G61000 (kinetochore protein)
- AT1G69400 (Transducin/WD40 repeat-like superfamily protein)
- AT1G77620 (P-loop containing nucleoside triphosphate hydrolases superfamily protein)
- AT2G04235 (uncharacterized protein)
- AT2G04395 (Nucleic acid-binding, OB-fold-like protein)
- AT2G20635 (protein kinase and Mad3-BUB1-I domain-containing protein)
- AT2G24970 (spindle/kinetochore-associated protein)
- AT2G44580 (zinc ion binding protein)
- AT3G06520 (agenet domain-containing protein)
- AT3G08880 (plectin-like protein)
- AT3G10180 (P-loop containing nucleoside triphosphate hydrolases superfamily protein)
- AT3G10440 (Shugoshin C terminus)
- AT3G23910 (reverse transcriptase-like protein)
- AT3G24255 (RNA-directed DNA polymerase (reverse transcriptase)-related family protein)
- AT3G27520 (cryptic loci regulator)
- AT3G44960 (shugoshin)
- AT3G48210 (kinetochore protein)
- AT3G54630 (kinetochore protein)
- AT3G57060 (binding protein)
- AT3G57910 (D111/G-patch domain-containing protein)
- AT3G60660 (spindle/kinetochore-associated-like protein)
- AT4G00525 (uncharacterized protein)
- AT4G15890 (binding protein)
- AT4G39630 (translation initiation factor)
- AT5G02520 (dentin sialophosphoprotein-like protein)
- AT5G04320 (Shugoshin C terminus)
- AT5G05510 (Mad3/BUB1 homology region 1)
- AT5G06590 (uncharacterized protein)
- AT5G10710 (centromere protein O)
- ATB' ALPHA (Protein phosphatase 2A regulatory B subunit family protein)
- ATB' BETA (Protein phosphatase 2A regulatory B subunit family protein)
- AtPOT1a (Nucleic acid-binding, OB-fold-like protein)
- AtPOT1b (Nucleic acid-binding, OB-fold-like protein)
- ATRAD17 (RADIATION SENSITIVE 17)
- ATRX (P-loop containing nucleoside triphosphate hydrolases superfamily protein)
- ATZW10 (centromere/kinetochore protein, putative (ZW10))
- AUR3 (ataurora3)
- BUB3.1 (Transducin/WD40 repeat-like superfamily protein)
- BUB3.2 (Transducin/WD40 repeat-like superfamily protein)
- BUBR1 (BUB1-related (BUB1: budding uninhibited by benzymidazol 1))
- CENP-C (centromere protein C)
- CTC1 (conserved telomere maintenance component 1)
- DRD1 (SNF2 domain-containing protein / helicase domain-containing protein)
- EFS (histone-lysine N-methyltransferase)
- EMB2773 (PHD finger family protein)
- EMB3006 (embryo defective 3006)
- GIP1
- HAG2 (histone acetyltransferase of the GNAT family 2)
- HTA12 (histone H2A 12)
- HTA6 (histone H2A 6)
- HTR12 (Histone superfamily protein)
- MAD1 (mitotic checkpoint family protein)
- MAD2 (DNA-binding HORMA family protein)
- MDO1 (telomere-capping, CST complex subunit)
- MIS12 (minichromosome instability 12 (mis12)-like protein)
- MOR1 (ARM repeat superfamily protein)
- PPK1 (putative protein kinase 1)
- RPA2 (replicon protein A2)
- RPA32B (Replication protein A, subunit RPA32)
- SDG11 (SET domain protein 11)
- SDG21 (SET domain group 21)
- SIK1 (Protein kinase superfamily protein)
- SSP5 (SCP1-like small phosphatase 5)
- STN1 (Nucleic acid-binding, OB-fold-like protein)
- SUVH1 (SU(VAR)3-9 homolog 1)
- SUVH2 (SU(VAR)3-9 homolog 2)
- SUVH3 (histone-lysine N-methyltransferase, H3 lysine-9 specific SUVH3-like protein)
- SUVH4 (histone-lysine N-methyltransferase, H3 lysine-9 specific SUVH4-like protein)
- SUVH5 (SU(VAR)3-9 homolog 5)
- SUVH6 (SU(VAR)3-9 homolog 6)
- SUVH7 (histone-lysine N-methyltransferase, H3 lysine-9 specific SUVH3-like protein)
- SUVH9 (SU(VAR)3-9 homolog 9)
- SYN4 (sister chromatid cohesion 1 protein 4)
- TBP1
- TERT (telomerase reverse transcriptase)
- TTN7 (Structural maintenance of chromosomes (SMC) family protein)
- TTN9 (titan9)
- WHY1 (ssDNA-binding transcriptional regulator)
- ZCF125 (P-loop containing nucleoside triphosphate hydrolases superfamily protein)

Identifier: GO:0098687
Synonyms: chromosome region
Parent terms: is a cellular anatomical structure; part of chromosome
Child terms with annotated genes: chromosome, centromeric region (69); chromosome, telomeric region (15)
